Organism: Caenorhabditis elegans
Source: WormEnrichr library GO Biological Process 2018
Set type: genes annotated to a Gene Ontology biological process

Genes (22):
- ced-7 (ABC transporter ced-7;ABC transporter domain-containing protein)
- abl-1 (F-actin binding domain-containing protein;Tyrosine-protein kinase;Tyrosine-protein kinase abl-1)
- vps-34 (Phosphatidylinositol 3-kinase catalytic subunit type 3)
- ced-10 (Ras-related protein ced-10)
- ced-1 (Cell death abnormality protein 1)
- mtm-1 (Phosphatidylinositol-3,5-bisphosphate 3-phosphatase mtm-1)
- ced-12 (Cell death abnormality protein 12)
- pat-2 (Integrin alpha pat-2)
- ced-5 (Dedicator of cytokinesis protein 1)
- unc-112 (Protein unc-112)
- nrf-5 (Nose resistant to fluoxetine protein 5)
- pdr-1 (E3 ubiquitin-protein ligase parkin;RBR-type E3 ubiquitin transferase;Ubiquitin-like domain-containing protein)
- ced-2 (Cell death abnormality protein 2;SH3 domain-containing protein)
- mtm-3 (Phosphatidylinositol-3,5-bisphosphate 3-phosphatase MTMR3)
- jph-1 (Junctophilin-1)
- ced-6 (Cell death protein 6)
- gsk-3 (Glycogen synthase kinase-3)
- ndk-1 (Nucleoside diphosphate kinase)
- abi-1 (SH3 domain-containing protein)
- mom-5 (Protein mom-5)
- stim-1 (Stromal interaction molecule 1)
- uig-1 (PH domain-containing protein;Protein vav)

Set: regulation of engulfment of apoptotic cell (GO:1901074)
